# acne inversa, familial, 3

Organism: Homo sapiens
Source: GenCC gene-disease validity submissions

Genes (1):
- PSEN1 (presenilin 1): limited (autosomal dominant, Labcorp Genetics (formerly Invitae)) PMID:20929727 PMID:24101600

Identifier: MONDO:0013398
